Gene set: TG(22:5(4Z,7Z,10Z,13Z,16Z)/24:1(15Z)/22:5(7Z,10Z,13Z,16Z,19Z))
Species: Homo sapiens
Database: Harmonizome dataset HMDB Metabolites of Enzymes
Link: http://www.hmdb.ca/metabolites/HMDB55026
Set type: metabolite
Association: protein-metabolite associations by manual literature curation
Measurement: association by literature curation

Genes (34):
APOA1, APOA4, APOA5, APOB, APOC3, APOE, CD36, CEL, CES1, CETP, CPT1A, CPT1B, CPT2, DGAT1, DGAT2, LIPA, LIPC, LIPE, LIPF, LIPG, LPL, MGLL, MOGAT1, MOGAT2, MOGAT3,
MTTP, P4HB, PLB1, PNLIP, PNLIPRP1, PNLIPRP2, PNPLA3, PNPLA4, SLC27A1
